pseudohyphal growth: abnormal
Candida albicans SC5314, Candida Genome Database phenotype annotations

Growth in a pattern that occurs in conditions of nitrogen limitation and abundant fermentable carbon source. Cells become elongated, switch to a unipolar budding pattern, remain physically attached to each other, and invade the growth substrate.

Genes whose perturbation gives this phenotype (10):
- CLB4 (B-type cyclin): repressible, heterozygous diploid, classical genetics, constitutively pseudohyphal PMID:15888543; null, homozygous diploid, classical genetics, constitutively pseudohyphal PMID:15888543
- CPH1 (homeodomain family transcription factor): overexpression, heterozygous diploid, classical genetics, pseudohyphal growth observed under conditions that induce yeast-form growth of wild type PMID:11595734
- DEF1 (Def1p): null, homozygous diploid, classical genetics, under Fg-urine simulated urinary tract conditions, develops long and short pseudohyphae rather than true hyphae PMID:42475584
- DYN1 (dynein heavy chain): null, homozygous diploid, classical genetics, conditions inducing yeast-form growth, pseudohyphal growth occurs along with yeast-form growth PMID:18211963
- GIN4 (protein kinase): overexpression, heterozygous diploid, classical genetics, serum-containing medium, increased pseudohyphal to hyphal switching PMID:14769857; null, homozygous diploid, classical genetics, serum-containing media, pseudohyphal growth occurs under hyphal growth-inducing conditions PMID:14769857
- GRR1 (SCF ubiquitin ligase complex subunit): null, homozygous diploid, classical genetics, pseudohyphal growth occurs under yeast-form growth-inducing conditions PMID:16730201
- HSL1 (protein kinase): repressible, heterozygous diploid, classical genetics, constitutive pseudohyphal morphology at low cell density PMID:14769857
- NIP100 (Nip100p): null, homozygous diploid, classical genetics, conditions inducing yeast-form growth, pseudohyphal growth occurs along with yeast-form growth PMID:18211963
- PDE2 (3',5'-cyclic-nucleotide phosphodiesterase): null, homozygous diploid, classical genetics, pseudohyphal growth occurs under hyphal growth-inducing conditions PMID:14523128
- WAL1 (actin-binding protein): null, homozygous diploid, classical genetics, pseudohyphal growth occurs under hyphal growth-inducing conditions PMID:15075276
